GO0030660 golgi associated vesicle membrane
Mus musculus, miEAA, miRWalk GO mature

microRNAs (4):
mmu-miR-181a-5p mmu-miR-190a-5p mmu-miR-301b-3p mmu-miR-34b-5p
